Organism: Rattus norvegicus
Source: miEAA, GO Annotations indirect mature

microRNAs (7):
rno-miR-1-3p, rno-miR-106b-5p, rno-miR-15b-5p, rno-miR-16-5p, rno-miR-29a-3p, rno-miR-29c-3p, rno-miR-34a-5p

microRNA set: channel activity (GO:0015267)
